# dynlrb1

Organism: Homo sapiens
Source: Harmonizome dataset GeneRIF Biological Term Annotations
Set type: biological term
Association: gene-biological term associations from literature-supported statements describing functions of genes
Measurement: association by literature curation

dynein, light chain, roadblock-type 1. This gene is a member of the roadblock dynein light chain family. The encoded cytoplasmic protein is capable of binding intermediate chain proteins, interacts with transforming growth factor-beta, and has been implicated in the regulation of actin modulating proteins. Upregulation of this gene has been associated with hepatocellular carcinomas, suggesting that this gene may be involved in tumor progression. Alternative splicing results in multiple transcript variants. Pseudogenes of this gene have been defined on chromosomes 12 and 18. [provided by RefSeq, Aug 2013] (NCBI Entrez Gene Database, 83658)

Genes (4):
- RAB6B (RAB6B, member RAS oncogene family)
- DYNLRB2 (dynein light chain roadblock-type 2)
- DYNLRB1 (dynein light chain roadblock-type 1)
- RAB6A (RAB6A, member RAS oncogene family)
